Organism: Homo sapiens
Source: Enrichr library GO Cellular Component 2026
Set type: genes annotated to a Gene Ontology cellular component
Resource: http://www.geneontology.org/

Genes (14):
- ATF2 (activating transcription factor 2)
- KANSL1 (KAT8 regulatory NSL complex subunit 1)
- KANSL1L (KAT8 regulatory NSL complex subunit 1 like)
- KANSL2 (KAT8 regulatory NSL complex subunit 2)
- KANSL3 (KAT8 regulatory NSL complex subunit 3)
- KAT8 (lysine acetyltransferase 8)
- MCRS1 (microspherule protein 1)
- MSL1 (MSL complex subunit 1)
- MSL2 (MSL complex subunit 2)
- MSL3 (MSL complex subunit 3)
- MSL3B (MSL complex subunit 3B)
- PHF20 (PHD finger protein 20)
- PHF20L1 (PHD finger protein 20 like 1)
- WDR5 (WD repeat domain 5)

Gene set: H4 Histone Acetyltransferase Complex (GO:1902562)
